Streptomyces violaceusniger: curated Gene Ontology annotations
Source: UniProt-GOA
Evidence codes: EXP inferred from experiment

extracellular region (cellular component, GO:0005576)
- P86977 (Chitinase): located in, EXP PMID:22915152

endochitinase activity (molecular function, GO:0008843)
- P86977: enables, EXP PMID:22915152
